Disease: Usher syndrome type 1B
Species: Danio rerio
Database: Alliance of Genome Resources disease annotations
Description: An Usher syndrome type 1 that has material basis in homozygous or compound heterozygous mutation in the MYO7A gene on chromosome 11q13.
Identifier: DOID:0070655
Synonyms: USH1B; Usher syndrome type IB
Parent terms: is a Usher syndrome type 1
Evidence codes: IEA electronic annotation

Associated genes (2):
- myo7aa (myosin VIIAa): implicated via orthology, IEA based on MYO7A (Hsa), Myo7a (Rno)
- myo7ab (myosin VIIAb): implicated via orthology, IEA based on MYO7A (Hsa), Myo7a (Rno)
